Curated gene-disease associations, DisGeNET
Organism: Homo sapiens

MENTAL RETARDATION, X-LINKED 88 (disorder): AGTR2
MENTAL RETARDATION, X-LINKED 89: ZNF41
MENTAL RETARDATION, X-LINKED 90 (disorder): DLG3
MENTAL RETARDATION, X-LINKED 91 (disorder): ZDHHC15
MENTAL RETARDATION, X-LINKED 93 (disorder): BRWD3
MENTAL RETARDATION, X-LINKED 94 (disorder): GRIA3
MENTAL RETARDATION, X-LINKED 95: MAGT1
MENTAL RETARDATION, X-LINKED 96: SYP
MENTAL RETARDATION, X-LINKED 98: NEXMIF
MENTAL RETARDATION, X-LINKED 99: USP9X
MENTAL RETARDATION, X-LINKED 99, SYNDROMIC, FEMALE-RESTRICTED: USP9X
MENTAL RETARDATION, X-LINKED, SYNDROMIC 11: RBMX
MENTAL RETARDATION, X-LINKED, SYNDROMIC 32: CLIC2
MENTAL RETARDATION, X-LINKED, SYNDROMIC 33: TAF1
MENTAL RETARDATION, X-LINKED, SYNDROMIC 34: NONO
MENTAL RETARDATION, X-LINKED, SYNDROMIC, 35: RPL10
MENTAL RETARDATION, X-LINKED, SYNDROMIC, BAIN TYPE: HNRNPH2
MENTAL RETARDATION, X-LINKED, SYNDROMIC, CLAES-JENSEN TYPE: KDM5C
MENTAL RETARDATION, X-LINKED, SYNDROMIC, HOUGE TYPE: CNKSR2
MENTAL RETARDATION, X-LINKED, SYNDROMIC, NASCIMENTO TYPE: UBE2A
MENTAL RETARDATION, X-LINKED, SYNDROMIC, RAYMOND TYPE: ZDHHC9
MENTAL RETARDATION, X-LINKED, WITH OR WITHOUT SEIZURES, ARX-RELATED (disorder): ARX
MENTAL RETARDATION, X-LINKED, WITH SHORT STATURE (disorder): CUL4B
MENTAL RETARDATION, X-LINKED, WITH SHORT STATURE, HYPOGONADISM, AND ABNORMAL GAIT: CUL4B
METABOLIC ENCEPHALOMYOPATHIC CRISES, RECURRENT, WITH RHABDOMYOLYSIS, CARDIAC ARRHYTHMIAS, AND NEURODEGENERATION: TANGO2
METACARPAL 4-5 FUSION: FGF16
METAPHYSEAL DYSPLASIA WITH MAXILLARY HYPOPLASIA WITH OR WITHOUT BRACHYDACTYLY: RUNX2
METAPHYSEAL DYSPLASIA WITHOUT HYPOTRICHOSIS: RMRP
METAPHYSEAL ENCHONDROMATOSIS WITH D-2-HYDROXYGLUTARIC ACIDURIA: IDH1
METHEMOGLOBINEMIA AND AMBIGUOUS GENITALIA: CYB5A
METHEMOGLOBINEMIA TYPE IV: CYB5A
METHYLMALONIC ACIDURIA AND HOMOCYSTINURIA, cblC TYPE, DIGENIC: MMACHC
METHYLMALONIC ACIDURIA AND HOMOCYSTINURIA, cblF TYPE (disorder): LMBRD1
METHYLMALONIC ACIDURIA AND HOMOCYSTINURIA, cblJ TYPE: ABCD4, ABHD12
METHYLMALONIC ACIDURIA, TRANSIENT, DUE TO TRANSCOBALAMIN RECEPTOR DEFECT: CD320
MICROCEPHALIC OSTEODYSPLASTIC PRIMORDIAL DWARFISM, TYPE I: RNU4ATAC
MICROCEPHALY 10, PRIMARY, AUTOSOMAL RECESSIVE: ZNF335
MICROCEPHALY 11, PRIMARY, AUTOSOMAL RECESSIVE: PHC1, CIT
MICROCEPHALY 12, PRIMARY, AUTOSOMAL RECESSIVE: CDK6
MICROCEPHALY 13, PRIMARY, AUTOSOMAL RECESSIVE: CENPE
